Organism: Caenorhabditis elegans
Source: Alliance of Genome Resources curated wild-type expression

Genes expressed here (3):
- egl-18 (Putative transcription factor egl-18): (Nematoda Life Stage, in situ reporter) PMID:11532911
- elt-6 (Transcription factor elt-6): (Nematoda Life Stage, in situ reporter) PMID:11532911
- ten-1 (EGF-like domain-containing protein;Teneurin-1;Tox-GHH domain-containing protein): (Nematoda Life Stage, in situ reporter) PMID:15936327

Structure: ABprapaaaaa
embryonic cell
Identifier: WBbt:0006134
Parent terms: is a apoptotic cell; is a embryonic cell
